LINC00941 (Homo sapiens): relations recorded in curated interaction databases

LINC00941 interacts with ACTG1 (BioGRID) [PMID 35977942]; ANXA2 (BioGRID) [PMID 35977942]; ATP5F1A (BioGRID) [PMID 35977942]; EEF1A2 (BioGRID) [PMID 35977942]; SAFB (BioGRID) [PMID 35977942]; SMAD3 (BioGRID) [PMID 35977942]; TUBB6 (BioGRID) [PMID 35977942].